# GOBP_NEGATIVE_REGULATION_OF_FATTY_ACID_BETA_OXIDATION

Organism: Mus musculus
Source: MSigDB 2026.2.Mm, GO biological process

negative regulation of fatty acid beta-oxidation

Members (6):
- Mfsd2a (MFSD2 lysolipid transporter A, lysophospholipid)
- Akt1 (Akt serine/threonine kinase 1)
- Plin5 (perilipin 5)
- Cnr1 (cannabinoid receptor 1)
- Etfbkmt (electron transfer flavoprotein beta subunit lysine methyltransferase)
- Acacb (acetyl-Coenzyme A carboxylase beta)

Exact source: GO:0031999
